Set: IONOMYCIN
Species: Homo sapiens
Database: Harmonizome dataset DGIdb Drug Targets 2026
Description: A very long-chain fatty acid that is docosa-10,16-dienoic acid which is substituted by methyl groups at positions 4, 6, 8, 12, 14, 18 and 20, by hydroxy groups at positions 11, 19 and 21, and by a (2',5-dimethyloctahydro-2,2'-bifuran-5-yl)ethanol group at position 21. An ionophore produced by Streptomyces conglobatus, it is used in research to raise the intracellular level of Ca(2+) and as a research tool to understand Ca(2+) transport across biological membranes. (Chemical Entities of Biological Interest Ontology, CHEBI_63954)
Link: https://dgidb.org/results?searchType=drug&searchTerms=IONOMYCIN
Set type: drug
Association: protein-drug associations by data aggregation and curation
Measurement: association by data aggregation

Genes (9):
CD5, NR4A1, CAMK2B, TGM2, PLAU, CXCL8, BDNF, PIK3CG, NFE2L2
